GO term: acetylcholine receptor signaling pathway
Species: Gallus gallus
Database: Gene Ontology annotations
Description: The series of molecular signals generated as a consequence of an acetylcholine receptor binding to one of its physiological ligands.
Identifier: GO:0095500
Synonyms: acetylcholine receptor signalling pathway
Parent terms: is a postsynaptic signal transduction; part of cellular response to acetylcholine
Child terms with annotated genes: G protein-coupled acetylcholine receptor signaling pathway (11)
Aspect: biological process
Evidence codes: IBA biological aspect of ancestor; IEA electronic annotation; ISS sequence or structural similarity; NAS non-traceable author statement

Genes annotated directly (8):
- CHRND (cholinergic receptor nicotinic delta subunit): involved in, NAS PMID:21480901; IBA
- CHRNB1: involved in, NAS PMID:21480901
- CHRNA1 (cholinergic receptor nicotinic alpha 1 subunit): involved in, NAS PMID:21480901; IBA
- CHRM3 (cholinergic receptor muscarinic 3): involved in, IEA
- CHRNB2 (cholinergic receptor nicotinic beta 2 subunit): involved in, ISS; IBA; IEA
- CHRNA4 (cholinergic receptor nicotinic alpha 4 subunit): involved in, IBA; IEA; ISS
- CHRNA9 (cholinergic receptor nicotinic alpha 9 subunit): involved in, IEA
- CHRNG (cholinergic receptor nicotinic gamma subunit): involved in, NAS PMID:21480901; IBA

Genes annotated directly: involved in, IBA (4):
- LOC101747868 (ly6/PLAUR domain-containing protein 2-like)
- LYPD2 (LY6/PLAUR domain containing 2)
- GPIHBP1 (glycosylphosphatidylinositol anchored high density lipoprotein binding protein 1)
- LYPD1 (LY6/PLAUR domain containing 1)

Genes annotated directly: involved in, IBA; IEA (6):
CHRNA2 CHRNA5 CHRNA3 CHRNB3 CHRNA6 CHRNB4

Complexes and other annotated entities (1):
- Muscle-type nicotinic acetylcholine receptor complex, alpha1-beta1-delta-gamma: involved in, NAS PMID:21480901

Further genes annotated to more specific terms (10):
CHRM2, CHRM4, CHRM5, HRH3, HRH4, ITPR1, LOC427545, LOC428525, PLCB1, PRKCB
